Organism: Caenorhabditis elegans
Source: WormEnrichr library GO Biological Process 2018
Set type: genes annotated to a Gene Ontology biological process

Genes (27):
- inpp-1 (Inositol polyphosphate-related phosphatase domain-containing protein)
- unc-11 (Phosphatidylinositol-binding clathrin assembly protein unc-11)
- vha-2 (V-type proton ATPase 16 kDa proteolipid subunit c 3)
- gst-1 (Glutathione S-transferase P)
- ces-2 (Transcription factor ces-2)
- dyn-1 (Dynamin)
- unc-104 (Kinesin-like protein unc-104)
- unc-26 (Synaptojanin)
- unc-68 (Ryanodine receptor)
- egl-1 (Programmed cell death activator egl-1)
- jnk-1 (Stress-activated protein kinase jnk-1)
- wdr-23 (DDB1- and CUL4-associated factor 11 homolog)
- unc-116 (Kinesin heavy chain)
- unc-57 (Endophilin-A homolog)
- hlh-3 (Helix-loop-helix protein 3)
- smf-1 (NRAMP-like transporter smf-1)
- clp-1 (Calpain clp-1)
- snt-1 (C2 domain-containing protein;Synaptotagmin-1)
- vha-10 (putative V-type proton ATPase subunit G)
- dat-1 (Sodium-dependent dopamine transporter)
- vha-12 (V-type proton ATPase subunit B 1)
- spe-5 (V-type proton ATPase subunit B 2)
- unc-32 (V-type proton ATPase 116 kDa subunit a 1)
- dpy-23 (AP-2 complex subunit mu)
- rme-1 (Dynamin-type G domain-containing protein)
- hlh-2 (Helix-loop-helix protein hlh-2)
- lgg-1 (Protein lgg-1)

Set: positive regulation of cell death (GO:0010942)
